# intraciliary retrograde transport

Organism: Canis lupus familiaris
Source: Gene Ontology annotations
Aspect: biological process
Evidence codes: IBA biological aspect of ancestor; IEA electronic annotation; ISS sequence or structural similarity

The directed movement of large protein complexes along microtubules from the tip of a cilium (also called flagellum) toward the cell body, mediated by motor proteins.

Genes annotated directly (3):
- IFT43 (intraflagellar transport 43): involved in, IBA; IEA; ISS
- WDR19 (WD repeat domain 19): involved in, IEA; IBA
- DYNC2LI1 (dynein cytoplasmic 2 light intermediate chain 1): involved in, IEA; IBA

Genes annotated directly: involved in, IEA (7):
CILK1, DYNC2I1, DYNC2I2, DYNLT2B, GRK2, IFT122, IFT27

Genes annotated directly: involved in, IBA; IEA (7):
DYNLL1, IFT140, A0A8I3NTK6, TTC21B, TTC21A, LOC119869086, WDR35

Identifier: GO:0035721
Synonyms: intraflagellar retrograde transport
Parent terms: is a intraciliary transport
